# PK095

Organism: Homo sapiens
Source: Probes & Drugs

Targets (7):
- ALDH1A1 (aldehyde dehydrogenase 1 family member A1): biochemical pActivity 4.4
- GAA (alpha glucosidase): biochemical pActivity 4.65
- KDM4E (lysine demethylase 4E): biochemical pActivity 4.6
- KMT2A (lysine methyltransferase 2A): biochemical pActivity 4.7
- LAP (Laryngeal adductor paralysis): biochemical pActivity 5.85
- MAPT (microtubule associated protein tau): biochemical pActivity 4.7
- MEN1 (menin 1): biochemical pActivity 4.7
